GO term: N-formylglutamate deformylase activity
Species: Homo sapiens
Database: Gene Ontology annotations
Description: Catalysis of the reaction: N-formyl-L-glutamate + H2O = L-glutamate + formate.
Identifier: GO:0050129
Parent terms: is a hydrolase activity, acting on carbon-nitrogen (but not peptide) bonds, in linear amides
Aspect: molecular function
Evidence codes: IEA electronic annotation

Genes annotated directly (1):
- NAALAD2 (N-acetylated alpha-linked acidic dipeptidase 2): enables, IEA
